Organism: Homo sapiens
Source: Harmonizome dataset Biocarta Pathways
Set type: pathway
Association: protein-pathway associations from curated pathways
Measurement: association by literature curation

Genes (13):
AHSP, ALAD, ALAS1, ALAS2, CPOX, FECH, GATA1, HBA1, HBA2, HBB, HMBS, UROD, UROS

Set: hemoglobins chaperone
